Organism: Homo sapiens
Source: Rat Genome Database disease ontology annotations
Evidence codes: IAGP association of genotype and phenotype

Genes annotated directly (1):
- KDM5C (lysine demethylase 5C): onset, IAGP PMID:30018131

Disease: descending colon cancer
Identifier: DOID:12190
Synonyms: Ca descending colon; malignant neoplasm of left colon; malignant tumor of descending colon
Parent terms: is a colon cancer
